# Knee

Organism: Homo sapiens
Source: Enrichr library Jensen TISSUES
Set type: genes or proteins expressed in a tissue or cell type
Resource: http://tissues.jensenlab.org/

Genes (110):
- GALNT3 (polypeptide N-acetylgalactosaminyltransferase 3)
- MMP9 (matrix metallopeptidase 9)
- TNFRSF1B (TNF receptor superfamily member 1B)
- TNF (tumor necrosis factor)
- BMP7 (bone morphogenetic protein 7)
- TIMP1 (TIMP metallopeptidase inhibitor 1)
- PRF1 (perforin 1)
- CILP (cartilage intermediate layer protein)
- PARPBP (PARP1 binding protein)
- ZMYM2 (zinc finger MYM-type containing 2)
- CHI3L1 (chitinase 3 like 1)
- MRAP (melanocortin 2 receptor accessory protein)
- AKR1C1 (aldo-keto reductase family 1 member C1)
- SIK1 (salt inducible kinase 1)
- NALF2 (NALCN channel auxiliary factor 2)
- ADAMTS4 (ADAM metallopeptidase with thrombospondin type 1 motif 4)
- FCF1 (FCF1 rRNA-processing protein)
- HAS1 (hyaluronan synthase 1)
- NOTCH1 (notch receptor 1)
- CRP (C-reactive protein)
- ACRV1 (acrosomal vesicle protein 1)
- COMP (cartilage oligomeric matrix protein)
- IL24 (interleukin 24)
- NDUFS4 (NADH:ubiquinone oxidoreductase subunit S4)
- MB (myoglobin)
- IL1B (interleukin 1 beta)
- SOX9 (SRY-box transcription factor 9)
- TKTL1 (transketolase like 1)
- CNTRL (centriolin)
- SEMA3D (semaphorin 3D)
- MSTN (myostatin)
- C6orf15 (chromosome 6 open reading frame 15)
- PSMD8 (proteasome 26S subunit, non-ATPase 8)
- PROS1 (protein S)
- LCTL (lactase like)
- IL1RN (interleukin 1 receptor antagonist)
- DDR2 (discoidin domain receptor tyrosine kinase 2)
- IGF1 (insulin like growth factor 1)
- MMP3 (matrix metallopeptidase 3)
- VEGFA (vascular endothelial growth factor A)
- IL1A (interleukin 1 alpha)
- PTGS2 (prostaglandin-endoperoxide synthase 2)
- BRD4 (bromodomain containing 4)
- SLC25A32 (solute carrier family 25 member 32)
- SRCIN1 (SRC kinase signaling inhibitor 1)
- COL9A3 (collagen type IX alpha 3 chain)
- KRT86 (keratin 86)
- TGFB3 (transforming growth factor beta 3)
- TWIST1 (twist family bHLH transcription factor 1)
- COL10A1 (collagen type X alpha 1 chain)
- PHB2 (prohibitin 2)
- TRIM47 (tripartite motif containing 47)
- NDUFB8 (NADH:ubiquinone oxidoreductase subunit B8)
- GDF5 (growth differentiation factor 5)
- IL17A (interleukin 17A)
- PGRMC1 (progesterone receptor membrane component 1)
- FMOD (fibromodulin)
- BGN (biglycan)
- LARS1 (leucyl-tRNA synthetase 1)
- TNFSF11 (TNF superfamily member 11)
- ALB (albumin)
- COL1A1 (collagen type I alpha 1 chain)
- BMP2 (bone morphogenetic protein 2)
- MUL1 (mitochondrial E3 ubiquitin protein ligase 1)
- ASPN (asporin)
- MMP2 (matrix metallopeptidase 2)
- SERPINC1 (serpin family C member 1)
- RPL34 (ribosomal protein L34)
- F10 (coagulation factor X)
- ACAN (aggrecan)
- IL6 (interleukin 6)
- TNFRSF11B (TNF receptor superfamily member 11b)
- ADAMTS5 (ADAM metallopeptidase with thrombospondin type 1 motif 5)
- TAC1 (tachykinin precursor 1)
- CD68 (CD68 molecule)
- BLOC1S2 (biogenesis of lysosomal organelles complex 1 subunit 2)
- ASPSCR1 (ASPSCR1 tether for SLC2A4, UBX domain containing)
- F3 (coagulation factor III, tissue factor)
- F8 (coagulation factor VIII)
- FGF2 (fibroblast growth factor 2)
- COL9A2 (collagen type IX alpha 2 chain)
- COL2A1 (collagen type II alpha 1 chain)
- SMUG1 (single-strand-selective monofunctional uracil-DNA glycosylase 1)
- MMP13 (matrix metallopeptidase 13)
- KNG1 (kininogen 1)
- BGLAP (bone gamma-carboxyglutamate protein)
- LRCH1 (leucine rich repeats and calponin homology domain containing 1)
- KIN (Kin17 DNA and RNA binding protein)
- SEMA4B (semaphorin 4B)
- DCN (decorin)
- LEP (leptin)
- GPX4 (glutathione peroxidase 4)
- SP9 (Sp9 transcription factor)
- MMP1 (matrix metallopeptidase 1)
- CXCL8 (C-X-C motif chemokine ligand 8)
- IL10 (interleukin 10)
- LAX1 (lymphocyte transmembrane adaptor 1)
- PRG4 (proteoglycan 4)
- F2 (coagulation factor II, thrombin)
- PTH (parathyroid hormone)
- MATN3 (matrilin 3)
- GSTO1 (glutathione S-transferase omega 1)
- MED12 (mediator complex subunit 12)
- SAMHD1 (SAM and HD domain containing deoxynucleoside triphosphate triphosphohydrolase 1)
- TGFB1 (transforming growth factor beta 1)
- COL9A1 (collagen type IX alpha 1 chain)
- TBXAS1 (thromboxane A synthase 1)
- EXT1 (exostosin glycosyltransferase 1)
- PCDHGA12 (protocadherin gamma subfamily A, 12)
- MSLNL (mesothelin like)
